# PIK3C2G (phosphatidylinositol-4-phosphate 3-kinase catalytic subunit type 2 gamma)

Organism: Homo sapiens
Source: KEA3, GTEx.coexp library
Content: genes co-expressed with the kinase across GTEx samples

Co-expressed genes (300):
SACK1F, EXPH5, NCOA7-AS1, MCIDAS, GALNT3, FOXQ1, CDC42BPG, C9orf152, CXADR, LINC02381, PGC, GRTP1, PIGN, CCDC186, TLCD3A, B4GALNT3, VILL, RFLNA, AP1M2, IRX2, SMIM22, FER1L6, PGA4, CXCL17, LYPD6B,
EPN3, CDH1, MAP3K21, ELAPOR1, IRX2-DT, ERN2, PSAPL1, IL17RE, CA2, ARSD, MARVELD2, COL17A1, LIPF, MST1R, RPS6KB2, RPL11, NHSL3, FOXP4, PRSS8, TET3, PCAT18, B3GNT3, TMEM92, ANXA10, TMEM254,
VAMP8, AKR7A3, MECOM, PRR15L, SPINT1-AS1, TFAP2C, TM9SF3, HNF1A-AS1, CBLC, VAV3, LSR, GATA6-AS1, COASY, LLGL2, KLK11, CAPN9, DUSP4, DNMBP, CYP3A5, PLPP6, SPTSSB, VWA2, PRRG2, RNF43, CYP2R1,
TMEM161B, SLC5A5, KCNE2, MUCL3, SULT1C5P, DOK4, NLRP9, PLA2G4F, EDARADD, SPINT1, SYNPR-AS1, C1orf116, TRIM50, C1orf210, NECTIN4, ZKSCAN1, CLDN23, EPN1, PTGR1, TRIM74, TFF2, GPR155, HOMER2, KRTCAP3, MUC5AC,
LHFPL7, EPHB3, SSTR1, ERLN, PGA5, STARD10, PEX7, IRF6, OVOL2, EPRS1, POF1B, S100P, OCLN, HIP1R, ELOA, MYH13, LINC01876, DSP, TUSC8, TP63, MIR429, CAPN8, PTPRF, NIPAL1, SLC9A1,
SIDT2, SOSTDC1, SLC41A2, FRMD1, MUC6, DUOX1, RASSF6, POU6F2-AS1, LRATD2, PROM2, GPR39, ESRRG, COLCA1, CHIA, LIPH, GRHL2, CBLIF, TRIM73, RAB17, GPER1, CA9, TOB1, ABCD3, ARHGEF28, GHRL,
SDR42E1, ATP4B, ALDH1A1, SOX21, SULT1C2, SDC1, ARHGEF5, IL20RA, PIM3, RAB27B, SLC4A2, GKN2, AGR2, COL2A1, SACK1B, GPRC5C, RFX6, NQO1, ATP4A, DEGS2, MOGS, PRDM16-DT, PDILT, TOM1L1, TUFT1,
SHPK, MICALL1, RNF128, RASSF7, DHX32, SH3YL1, GKN1, SGSM3, LAMB3, A4GNT, F2RL1, SLC9A2, CLDN18, TOX3, APH1A, ANKRD22, ESRP2, MUC1, GRB7, ELMO3, GLOD4, CYP2S1, ARHGEF19, VSIG2, TFAP2A,
CELSR1, XYLT2, CA13, LARGE2, PSCA, CDC42EP1, BAIAP2L1, C6orf132, ACVR1B, LINC01124, SLC9A4, SLC26A9, TBC1D14, PARD6B, GCNT4, PGA3, SACK1G, ADAM28, TMEM238L, FOXA3, AAMP, SH2D4A, ARRDC1, BAIAP2, IGSF9,
DGKD, RHPN2, RASSF10, CTNND1, RDH12, PPFIBP2, VSIG1, SMARCD2, STX19, AMACR, GPX2, ZNF57, AKR7L, CASZ1, CAPN13, ESRP1, KCNQ1, TFF1, GATA5, CHMP4C, TMEM134, LPCAT3, GPT2, GFUS, JUP,
AKR1B10, GATA3, TNK1, CLIC6, RDH13, CYSTM1, POU2F3, CTSE, ZFPM1, LINC00261, TGFBRAP1, SLC31A1, FMO6P, IGSF3, DSC3, RAB25, VPS37C, TMPRSS7, SLC25A5, LINC00365, FOXA2, CCKBR, PXMP2, ERBB3, GALE,
RPLP1, LRBA, PALM3, SLC60A1, AFTPH, FRRS1, ERP29, CRB3, C11orf52, IRX3, CCKAR, FOXA1, KDF1, LIPM, FER1L4, C3orf52, LAD1, CHP1, PERP, GGT6, FMO5, EZR, CAMSAP3, PHETA1, MYRF
